Organism: Homo sapiens
Source: ENCORI (starBase), predicted sites supported by Argonaute CLIP-seq

Targets (1547):
ERRFI1 PDXK PTPN1 RARG TWNK NEIL2 PRKACB SLC39A14 DCAF10 PTPN3 GRK6 PIK3C2A FBXL5 USP31 NR2C2 APEX1 KIF2A ZNF24 FAM3A UQCC1 ZNF621 ZFHX3 ZMYM3 HMGCR PAFAH1B1
TRIM44 GTF2B PHF20 KMT2C FGD6 BRWD1 SLC1A2 MAML3 MTRNR2L3 COMMD8 UBQLN1 TAF8 KLHL12 BRWD3 INPP5A HACD3 ARHGAP21 AMOTL1 PEAK1 MGAT5 ABCE1 IKZF2 PCDHB13 UBE2L6 TSPAN9
BCL2L2 SLC7A2 ID4 ANPEP RNF19A KLHL17 SF3B1 ARPP19 OXSR1 SSX2IP S100PBP SH3D19 RCC1 DMXL1 ETNK1 PYGO2 RALGAPA1 NRIP1 BCAT1 PTGS1 ENPP4 ANKRD13A DMPK PCDHB9 VHL
CFLAR PHAX DIPK1A USP48 NUP155 RPE PRKD3 EPM2AIP1 RRBP1 UBE4A RTN3 PDE4B MKNK2 AL139300.1 KDM4A MRPS27 C19orf47 MAB21L1 ALDH5A1 ACTA2 SF3A1 CCND2 LCOR AP1G1 GPRC5B
RNF44 GOSR2 AKT1S1 GAS2L1 HBP1 MGAT4A CGNL1 ATP6V1B2 ARSD TNS3 SLK ZNF512 PTRHD1 CAVIN1 CAP1 LMTK2 MPRIP SLC41A1 WDFY1 SCNM1 TNFRSF10D VMA21 NCEH1 CSRP1 USP46
WDR5 ATXN2 HSP90B1 C2CD5 PRC1 SPATA20 EIF2S3 RAN GLOD4 JARID2 PSKH1 NEDD4 PRKCSH CASK MGA GLCCI1 TERF2 HOXB4 BACE1 IFITM3 HIPK3 AGO1 MYCN CTTN UBN1
G3BP2 TNKS2 DYRK2 QSOX1 FNDC4 ARHGDIB SLC16A3 NACC1 IL1R1 NDST1 HSPG2 LITAF AHR PHLDA1 PRDM1 STX6 INSIG1 ZCCHC3 NAA60 KXD1 ZBTB34 DPF2 STAT5B RAVER1 COL5A2
PSMG1 INO80D ABCC5 API5 ZNF827 STK39 LIN7C OGT KHSRP BRAF GAN CBLN3 ALG10B PTAR1 ZFP36L1 NCOA3 TNPO1 RNF167 MPDU1 ZNF26 PTBP3 MEF2A FAM219A PEX19 SP2
HIPK2 POLDIP3 ZNF805 SUSD1 DPH1 TRAPPC14 KLHL7 DUS4L-BCAP29 SRSF1 FAM107A C6orf89 APOBEC3C INCENP GLS CDCP1 ARHGAP29 EZR HAVCR1 SH3BGRL3 UBE2H STRADA NAV3 ATF2 AP1S2 TRPS1
NAMPT VAMP4 EIF4E LAPTM4B RNF38 VPS45 CLTC AL353795.4 SLITRK5 MECP2 TRIM14 TRANK1 FBXO3 GLTP CALU HNRNPU SYNCRIP PPP2R1B YES1 RAB23 DBT PGK1 ZNF140 EARS2 TMEM259
HP1BP3 GNG12 CHRNE KIRREL1 KLHL15 YAP1 NUB1 TPM4 BEX4 MCAT KMT5A PFN2 CELSR2 STARD4 HIC2 MAP1B PTPRT CLN6 PRKCA TMX4 ETS1 RAB5C CD36 CLCN5 SLC31A1
ARF3 ATF7 RNF138 ATG12 OSBPL8 PALS1 AREL1 SOAT1 CDC42BPB SLC29A3 AZIN1 STK35 PIGT PRP4K DCK FOXRED2 SPART TRIM2 RFLNB PDIK1L FZD4 KLHL5 ORC6 DCLRE1B FANCD2
SLC22A9 IGF2 CAVIN2 BRPF3 NUDT21 PHTF2 KCTD13 CPT1B GNB4 ERI1 GJA1 KIF4A ARPC3 MAPRE1 PIP4K2C CTNS B4GALT1 DHX15 CHP1 CXXC1 BTBD3 NLN SERPINB9 ZDHHC5 FKBP1A
DNMBP RPL23A NR3C1 HK1 CALM1 HOXC11 SGK3 ZNF275 OSBP VASH1 MATR3 SUZ12 GPR158 ELF4 TWF1 COL6A3 NMT1 HOXB13 GNAI2 ARGLU1 KSR2 PDE5A ADO LARP4B SOS1
STXBP5 TMEM209 TCF4 SLC8A1 SEPTIN2 SFXN1 RAB31 EFNB2 SLC6A9 CTTNBP2NL PLP2 ZNF365 CTDSP2 EPAS1 FHIP2B ARFGEF1 NEMP1 SLC71A1 ITCH MSRB3 STX1B ABCD3 MYLK COIL MED26
UBC ZNF317 PXDC1 OSR2 OVCA2 PCTP CXCR4 IP6K2 FCF1 POFUT3 SFXN5 HMBOX1 TGIF1 C3orf70 NONO KMT2A SLC67A2 KIF5C ZNF264 DBNL PRR12 ZNF740 RBM25 CORO1C AQR
ARHGAP5 METTL2B BSCL2 DNAJA3 HTATIP2 PTPN4 WBP1L CCL22 RNF26 PIM1 SETD5 ARNT2 CFL1 DAG1 MYO18A CAPZA1 CBL SPARC RALGAPB CBX3 PNP EGR1 USP54 FRMD4A BTAF1
G6PD FAM168A PICALM PPM1G SNX2 PLEKHO2 ZNF207 ZFP91 CNOT1 UHMK1 NEDD9 ZNF217 AMER2 NANS PNRC2 SRXN1 AP3M2 SNTB2 KLF3 TPD52L1 KLF13 E2F8 THAP12 MIER3 SCN2B
AKT2 SCD GIT1 CPNE8 ZCCHC24 KHDC4 GOLGA7 ZNF213 SLC44A2 TFPI CDC42 RNF14 PHC3 MKLN1 LRR1 NIBAN1 REEP4 LIMK2 RBM14-RBM4 TBC1D15 XPOT PXDN KIF1C CILK1 ARF4
HEATR5B CHD2 MPLKIP HSBP1 FAM171A1 MED28 EIF6 RTL8B RAB2B AC011511.4 BDNF ARF6 ASH1L NUP188 FADS2 MKRN1 CHRAC1 ZNF202 LOX HNRNPA2B1 PPP1R3C IKBKB TIGAR UNC50 XIAP
NUCKS1 RTCB BMPR2 MNT FKBP9 TIMP2 EIF1AX CALD1 AC019117.1 TMEM14B CDC50A SIK1 HMGCS1 AGPAT3 TTC7B HMGN1 STX12 ATXN1L DDX5 BYSL AL121758.1 FBXW2 CMPK1 AK2 PAFAH1B2
ACOT8 MEA1 MAPK3 NECAP2 TTF1 DNAL1 SPTLC2 SPRED1 YIPF4 RNF220 SRC CDH5 FSTL1 TGFBR2 FBN1 LRPPRC FOXN3 UBE2J1 ATP6V1C1 ATF7IP CHL1 BPHL FNIP1 CDON ADAMTS5
SCAF11 CD2AP ZBTB7B ARFIP1 CLDN12 NAA15 DAPK1 AC118553.2 STARD13 RAF1 TNRC6B CCNDBP1 TMOD3 RBM4 ZNF586 TULP3 SNAI2 DCP2 PBX1 RORA PGRMC2 ZNF592 MCFD2 ZFHX4 ZNF609
SAP130 CHAMP1 HEMK1 ASAP2 PLXNA2 CALM3 TBC1D9 PIKFYVE SH2D1B GNB1 PPP2R5E CDC42BPA EIF4H SERP1 FRS2 HACD2 PLN DDX19A SMIM14 PI15 WBP2 MYCT1 ADAM12 PIP4P1 KLC1
SCRN1 OAS2 MTMR12 MAP3K2 SFRP1 PHLPP2 ZC3HAV1 TENT4B ZNF292 LMAN1 LDLR ATP7B APLN HNRNPA0 SLC2A12 NRXN1 PHF6 FKBP8 SF3B3 RAB3D IMPDH1 SPINT1 CBX8 RPL15 IGFBP5
COL12A1 TMEM123 JAG1 CDK8 LUC7L3 SH3BP5 RWDD2B UBXN2B TECPR2 PEA15 KAT6A TOB2 MTHFD2 MLLT11 MAN2A2 RAB6A ATP6V0B AFF1 ONECUT2 ZBTB38 PDCD7 TAOK3 DDAH1 MECOM GABRB2
PDS5A ACVR1 CREB3L2 PPIA H1-10 AC015813.2 CBX5 SLC44A1 KDM2B LGI1 IPMK FUBP1 PIK3R1 FANCG CPSF6 CLOCK VCAN ANKRD52 SRI PTTG1IP ROCK1 ITGA5 ZNF512B TWSG1 MID1IP1
ANKIB1 SMG1 PFDN1 SDC4 KIF11 ZNF680 CAV2 VEGFA NME2 MOV10 YPEL5 EID1 MAP3K3 HCAR1 PSPC1 NPHP3 PPP1R12B OAT CANX AXL EEIG2 RNF141 PPIB CCDC6 TAF5L
SH3BGRL2 LETM1 MMRN1 SLC11A2 NELFCD RRP36 MAPRE2 HOOK1 DR1 CAND1 SAR1A EML4 ZNF451 UBA6 SRSF3 HNRNPUL2-BSCL2 QSER1 DDX17 ITGB3 AP2B1 GIMAP6 ACOT7 CD93 LRRC59 TTBK2
ARCN1 FERMT2 IFITM2 CCPG1 ENAH ASB8 PDHA1 SAMSN1 DLD GPBP1 ELN AC104452.1 PWP1 MAX HAS3 PRKACA WIPI2 ELF1 UBXN7 SUMO2 NET1 PUM1 IFNAR1 PMP22 CARD10
PI4K2B FRMD6 AURKA SRSF11 NGDN RNF213 LRATD2 HIF1A GABPA PIP5K1C TIMP3 CSK KCNJ2 IGFBP4 CTNND2 USO1 DYNLRB1 MYADM CDK4 TRIM41 TMX1 BCL7B ARFGEF2 METTL9 MEF2D
TUBB4A MYO6 GANAB GNL3L WEE1 ENY2 ALG2 CORO1B PRR14L SLC35B4 ZNF580 SH3GL1 KCNJ10 SOD1 SEC62 MCC FOXP1 ZBTB10 CAMK2G VANGL1 PANK3 CCNE2 CAPRIN1 SH3PXD2B SRPK2
MINK1 FBXO7 MYO1E GAA THOC2 SOWAHC ZNF326 SLC6A15 BMP1 ADCY2 GET3 RCAN1 SLC39A9 ATP5F1A PKD2 IPO9 NRP2 AFDN CITED2 FZD6 NR4A2 INIP TVP23B RICTOR ZDHHC21
SMYD5 OPCML ACVR2B CYB5R3 BAZ2A ARF1 BNIP1 DIMT1 TMEM183A PABPC4L TMEM127 NLGN4Y ARL8B AMOTL2 KMT2E EIF2AK1 TBX3 DDX55 SWAP70 NUCLEOLIN ANP32B SERPINB8 PREPL HECTD4 CAPNS1
PAXBP1 RAI1 MAP4 CNOT12 ZYX SPHK1 PRDM2 HOXB9 IL1RAP NOTCH2 VAMP7 CLIC4 KLHL42 SERTAD3 MAP3K12 TMEM41A MAP4K3 TRMT61A SLC25A25 ARK2C SLC5A3 SORBS3 LPP MXD4 DTD2
DLG3 SEC61A1 SMCO4 KDM5C ABL2 OXCT1 PPP3CA SIKE1 POU6F1 SRSF2 UBE2Q1 DLG4 TPM3 SYNJ2 CAD TMEM70 CHSY1 TTPAL SLC35E1 ANAPC13 SIGMAR1 GPATCH2L SECISBP2 DVL3 SMARCC1
CALM2 EPN1 PDE7A HPS3 TRAK1 CENPX PKN2 MCAM DCTN4 POGLUT3 MEGF9 AMMECR1L SRGAP2 ASPH DCAF8 GJC1 TMEM129 GNPNAT1 FGD4 NOTCH3 OTUD5 GALK2 OAS3 PLAGL2 TRIM35
NUAK1 PGD AC068831.6 FAM222A SULF1 ALDH9A1 ARIH1 DGCR2 ZNF571 CD164 LATS1 MRPL4 AAK1 POP5 RTF1 FNDC3B ZSCAN29 MYO1C C6orf62 ANKRD17 NFAT5 UBR1 PPM1F ACP2 DYNLL1
SYBU PTPN14 AVL9 SEH1L AP001931.2 CNTNAP1 VAMP1 SUSD6 CCDC88A GYS1 FBXL20 MLLT3 DIRAS1 ARRDC3 CA12 MAP3K1 UBE2Z TUSC1 ZBTB7A ACTR2 MMP2 ATP6V0C TFE3 SPRTN EBAG9
ACSL3 JUND SDCBP EP400 CYFIP2 RAPGEF2 AC046185.1 MTMR1 VAMP2 IL24 RNGTT CTC1 PTBP1 TMSB4X MET LANCL1 FAM20B ZNF627 KIF3B COPZ1 TKT TNRC6C LIPG IKZF4 CNOT8
MORN4 LRRC57 NMD3 KCTD10 ZNF281 MAPKAP1 FOXK1 MAPK1IP1L CCSAP THAP5 ZNF263 TXNRD1 MAT2A ANXA2 ILF2 PABPC3 CDK6 IL6ST DCAF13 ERBB3 VEZF1 NPEPPS NCAM1 GINS1 SIRT3
BTBD7 KCTD3 ZBED3 ZMYND8 SHLD2 MAP3K9 PTPRJ KLHL31 SMU1 MANBAL TMEM14C TPPP SLC16A13 FAM168B SMAD3 PREX1 BAK1 AP001267.5 SLC25A36 VMP1 RFWD3 CTNNB1 MTPN MSL1 ANO7
HIGD1A ARHGEF3 TNFAIP3 EIF4G2 RAB3IP TENT5C DDX3X SHB SLC2A13 SRRM1 SLC16A6 APOLD1 AMER1 INPP5D PABPC1 AMFR ARHGAP32 TNS1 ATP6V1A C8orf33 COMMD2 PEMT MYOCD MS4A1 TAGLN2
SRGAP3 ZXDB HPRT1 ATG14 KLF4 TNRC6A MRTFB FURIN CGN ZEB2 CERK PDP2 ERLIN1 CPS1 RCCD1 JTB PAICS AFF3 TTLL12 ZNF146 LYPD3 DHCR24 MED1 KATNBL1 DTNA
RETSAT ELF3 ZNHIT6 NFKB1 MRTFA SMARCB1 YWHAQ TMX3 SAMD4B YY1 KCTD2 VPS35 NAB1 GRK2 E2F3 SUDS3 RFTN2 DPYSL3 PRNP DDT TMED7 MINDY2 SLC7A6 AK5 SRL
UBE3C SEMA3D MPZ FN1 FJX1 CCL2 LGALS8 MBNL3 SLC35F6 FER BTG2 SRSF9 SRRM4 ATP11C UNK MAN1A1 ASPN RNF111 FOSL2 SNX27 SPTAN1 PTMA DPYSL5 WASF2 CRIM1
TOX PPP1R3D C2orf69 PSMA7 SCAMP4 SP100 SPTBN1 MTERF4 PCBP2 STARD3NL H2BC4 VPS37B PDZD4 PSMC4 CSNK1G1 SEC63 PTPRK SAPCD2 TUB ST6GALNAC3 NRARP NSD2 PRMT2IP UAP1L1 RAB11FIP1
SHCBP1 TM4SF1 BAMBI POGK HAND2 LMBR1 SERF2 ENSA ZNF318 CENPF TMED5 EGFR SHOC2 PBDC1 TAF2 VAT1L BCLAF3 STK10 MMD CSNK1A1 STXBP4 PLK2 DNPH1 DPY19L4 DICER1
NICN1 GPD2 SATB2 PDCD4 UBAP2L FERRY3 FRK MARCKS VAT1 SF3B4 R3HCC1L TM9SF4 GNA12 AC012184.2 TM2D2 DCAF15 AC024598.1 TP53INP2 MIMS2 PSAT1 ZNF792 C18orf32 EID2 DHX36 RAB7A
TMEM109 SLC35D1 ALDH18A1 SLC25A1 GCLC SS18 SLC38A2 FNIP2 EMC1 MON2 SORL1 HOXA3 TNFRSF10B APH1B RRAGD LZTS2 KPNB1 SMARCAD1 PARD6B QKI NFATC3 NDUFA9 NBEA PPP2R2B METTL23
STC2 AC253536.7 CLCN3 FMNL2 ARHGEF7 TBP SSR1 BAZ1B ADPGK EFR3A SNX3 ELK4 NUP50 SDC1 CTNND1 CSNK2A1 TLE5 SMARCA4 NUDCD3 TMCC1 ZBTB4 EDF1 RHPN2 ACTB PLEKHG2
NHSL3 DNAJB1 TEX2 HINFP ZNF597 MIER1 PLEKHA1 CCP110 OPN3 DHX33 ZFC3H1 PPME1 GALNT16 FGFBP3 RASA1 TMEM68 RGS4 JCAD TMTC3 PDE2A CSF1 BCAP31 BCL9L RBM5 AP3D1
IL6 HECA C9orf40 SURF4 SNX10 MED7 G3BP1 NECAP1 CUL4B ZNF280C GCH1 ANXA1 OTUD1 ACADM NSD1 JMJD8 MIEF1 GOLGA8A AC132217.2 RSF1 ARL5A BLCAP E2F5 FAM91A1 DTX4
WDR47 AP3S1 ANP32E NHERF1 SEC22C CTDSPL2 ABCA1 PNRC1 CACUL1 MAGI2 VOPP1 PPP2R2A MLEC ATP1A2 TMEM243 SYT11 ARPC1A GTF3C1 ADCK2 ZBTB21 LBH XPO6 ADA2 CABLES1 HSPE1
UTRN TNFSF15 LIPH NME1-NME2 GSK3B CHKB-CPT1B DCUN1D3 ARHGEF18 ATXN7L3 SLC46A3 PISD LRP1 AMOT ZNFX1 AKAP11 BCL7A KDELR2 GMFB MAPK1 TBC1D9B EDEM1 ABHD2 WDR1 HMGN3 SMAD9
FOXN2 CNPPD1 LRIG1 ANXA4 RBM26 CFL2 ADGRA3 CERS2 ZNF518A HYOU1 JAK1 OSBPL9 NRP1 NOL4L MAP1A RBL2 ADAR RPS11 HNRNPR MXD1 MYLIP SMG7 MAST3 CREM SAMD8
SYT1 HSP90AA1 INPP5F NPTN MTX3 GATAD2B WIZ H3-3B HS3ST3B1 NCAM2 FNBP1L SLC39A10 TAFAZZIN PHACTR2 CCN1 HAT1 MFGE8 SMC4 SNAP29 CDC42SE1 TIAM2 DAAM1 STARD7 NECTIN1 FDFT1
FBXO22 DIAPH1 ELOF1 DNAJC13 PAM TGM2 BAG4 LARP4 TGFBR3 NECAB1 HSPD1 TM9SF3 SEPTIN11 CNBP TRA2B DLC1 TBC1D5 CSNK1G3 SLC17A7 MAP2 RIMOC1 PIK3CG PDCD10 HNRNPK DDX18
RPL17-C18orf32 DOCK5 TYW2 ARSJ PDE3B YLPM1 HADH AC093525.2 EEIG1 PDZD11 TCF7L2 ZBTB6 EBPL IGF2BP3 MOBP ELMO1 BMPR1B SH3BGRL HPCAL1 ATP5F1E CCNT1 ACER2 BCAM LAPTM5 ROCK2
RC3H2 EMP1 BRI3BP GNAQ MUC3A ZFP36L2 IRS2 SCAMP1 RPAIN MAF HSP90AB1 IRF2BP2 PPP1R15B TRIP11 ZMYND11 MLXIP ZBTB33 NCOA2 THBS1 MATCAP1 TARBP2 NEXMIF FUBP3 ZKSCAN8 IPO8
SLC37A3 SH3BP5L ATP2B4 ZMAT3 CDYL2 PDGFA H3-5 PRKDC PKP4 PRCP SGPL1 PPARG RSBN1L TRAPPC3 SRF WBP11 CASP2 NAP1L1 ZNF148 LASP1 CNN3 CBX6 POLR2D PPP2R5A STAG2
ITGA2 WAC RIMS2 TDP2 ARFGAP1 CDC50B HSDL1 KIAA0040 TLCD3A GOLPH3 HIPK1 SGK1 PLEKHB2 PFKFB2 UBR5 FNDC3A GTF2E1 LCP1 AFF4 ARAF SELENON KBTBD2

microRNA: hsa-miR-206
